Disease: Childhood-Onset Neurodegeneration with Cerebellar Atrophy
Species: Rattus norvegicus
Database: Rat Genome Database disease ontology annotations
Identifier: DOID:9000084
Synonyms: AGTPBP1-related disorder; CONDCA
Parent terms: is a neurodegenerative disease
Evidence codes: ISO sequence orthology

Genes annotated directly (1):
- Agtpbp1 (ATP/GTP binding carboxypeptidase 1): ISO from OMIM; ISO from ClinVar PMID:25741868
